microRNA set: hsa05322 Systemic lupus erythematosus
Species: Homo sapiens
Database: miEAA, miRWalk Pathways mature

microRNAs (128):
- hsa-let-7a-5p
- hsa-let-7b-5p
- hsa-let-7c-5p
- hsa-let-7d-5p
- hsa-let-7e-5p
- hsa-miR-1-3p
- hsa-miR-100-5p
- hsa-miR-103a-3p
- hsa-miR-106a-5p
- hsa-miR-106b-3p
- hsa-miR-10a-5p
- hsa-miR-10b-5p
- hsa-miR-1180-3p
- hsa-miR-122-5p
- hsa-miR-1226-3p
- hsa-miR-1229-3p
- hsa-miR-1236-3p
- hsa-miR-124-3p
- hsa-miR-125b-5p
- hsa-miR-128-3p
- hsa-miR-129-5p
- hsa-miR-1292-5p
- hsa-miR-1301-3p
- hsa-miR-138-5p
- hsa-miR-142-3p
- hsa-miR-146a-5p
- hsa-miR-148b-3p
- hsa-miR-149-5p
- hsa-miR-155-5p
- hsa-miR-15a-5p
- hsa-miR-15b-5p
- hsa-miR-16-5p
- hsa-miR-17-3p
- hsa-miR-17-5p
- hsa-miR-181a-5p
- hsa-miR-181b-5p
- hsa-miR-181d-5p
- hsa-miR-182-5p
- hsa-miR-183-5p
- hsa-miR-185-5p
- hsa-miR-186-5p
- hsa-miR-18a-3p
- hsa-miR-1915-3p
- hsa-miR-192-5p
- hsa-miR-193b-3p
- hsa-miR-194-5p
- hsa-miR-196a-5p
- hsa-miR-197-3p
- hsa-miR-19a-3p
- hsa-miR-203a-3p
- hsa-miR-204-5p
- hsa-miR-215-5p
- hsa-miR-218-5p
- hsa-miR-22-3p
- hsa-miR-221-3p
- hsa-miR-222-3p
- hsa-miR-224-5p
- hsa-miR-2277-5p
- hsa-miR-23a-3p
- hsa-miR-23b-3p
- hsa-miR-24-3p
- hsa-miR-25-3p
- hsa-miR-26a-5p
- hsa-miR-26b-5p
- hsa-miR-27b-3p
- hsa-miR-296-3p
- hsa-miR-29b-3p
- hsa-miR-31-5p
- hsa-miR-3140-3p
- hsa-miR-3176
- hsa-miR-32-5p
- hsa-miR-320a-3p
- hsa-miR-320b
- hsa-miR-320c
- hsa-miR-324-3p
- hsa-miR-324-5p
- hsa-miR-328-3p
- hsa-miR-330-3p
- hsa-miR-331-3p
- hsa-miR-335-5p
- hsa-miR-339-5p
- hsa-miR-34a-5p
- hsa-miR-361-3p
- hsa-miR-363-3p
- hsa-miR-365a-5p
- hsa-miR-378a-3p
- hsa-miR-378a-5p
- hsa-miR-3909
- hsa-miR-409-3p
- hsa-miR-421
- hsa-miR-423-3p
- hsa-miR-423-5p
- hsa-miR-424-5p
- hsa-miR-425-3p
- hsa-miR-455-3p
- hsa-miR-484
- hsa-miR-486-5p
- hsa-miR-497-5p
- hsa-miR-500a-5p
- hsa-miR-504-5p
- hsa-miR-505-3p
- hsa-miR-589-5p
- hsa-miR-598-3p
- hsa-miR-615-3p
- hsa-miR-625-5p
- hsa-miR-629-5p
- hsa-miR-652-3p
- hsa-miR-671-5p
- hsa-miR-7-5p
- hsa-miR-744-5p
- hsa-miR-760
- hsa-miR-769-3p
- hsa-miR-769-5p
- hsa-miR-874-3p
- hsa-miR-877-3p
- hsa-miR-877-5p
- hsa-miR-9-5p
- hsa-miR-92a-3p
- hsa-miR-92b-3p
- hsa-miR-92b-5p
- hsa-miR-93-3p
- hsa-miR-93-5p
- hsa-miR-935
- hsa-miR-940
- hsa-miR-96-5p
- hsa-miR-98-5p
- hsa-miR-99b-3p
- hsa-miR-99b-5p
